Organism: Rattus norvegicus
Source: miEAA, Published expressed tissue mature

microRNAs (257):
rno-let-7a-1-3p rno-let-7a-5p rno-let-7b rno-let-7b-3p rno-let-7c-5p rno-let-7d rno-let-7d-3p rno-let-7e rno-let-7f-5p rno-let-7i rno-miR-1-3p rno-miR-1-5p rno-miR-100-5p rno-miR-101a-3p rno-miR-101b-3p rno-miR-103-3p rno-miR-106b-3p rno-miR-106b-5p rno-miR-107-3p rno-miR-10a-5p rno-miR-10b-3p rno-miR-10b-5p rno-miR-1188-3p rno-miR-122-5p rno-miR-1224
rno-miR-1249 rno-miR-125a-3p rno-miR-125a-5p rno-miR-125b-5p rno-miR-126a-3p rno-miR-126a-5p rno-miR-128-3p rno-miR-129-1-3p rno-miR-129-2-3p rno-miR-130a-3p rno-miR-130b-3p rno-miR-130b-5p rno-miR-133b-3p rno-miR-133c rno-miR-135a-5p rno-miR-135b-5p rno-miR-136-5p rno-miR-139-3p rno-miR-139-5p rno-miR-140-3p rno-miR-140-5p rno-miR-141-3p rno-miR-142-3p rno-miR-142-5p rno-miR-143-3p
rno-miR-144-3p rno-miR-144-5p rno-miR-145-5p rno-miR-146a-5p rno-miR-146b-5p rno-miR-148b-3p rno-miR-150-3p rno-miR-150-5p rno-miR-151-5p rno-miR-152-3p rno-miR-154-5p rno-miR-15b-3p rno-miR-15b-5p rno-miR-16-5p rno-miR-17-1-3p rno-miR-17-5p rno-miR-181a-1-3p rno-miR-181a-5p rno-miR-181b-5p rno-miR-181c-5p rno-miR-181d-5p rno-miR-185-5p rno-miR-186-5p rno-miR-188-3p rno-miR-188-5p
rno-miR-18a-5p rno-miR-190a-3p rno-miR-190a-5p rno-miR-191a-3p rno-miR-192-5p rno-miR-193a-3p rno-miR-1949 rno-miR-195-5p rno-miR-196a-5p rno-miR-196b-5p rno-miR-196c-5p rno-miR-199a-3p rno-miR-199a-5p rno-miR-19a-3p rno-miR-19b-1-5p rno-miR-19b-3p rno-miR-200c-3p rno-miR-202-3p rno-miR-202-5p rno-miR-203a-3p rno-miR-204-5p rno-miR-206-3p rno-miR-20a-3p rno-miR-20a-5p rno-miR-20b-5p
rno-miR-21-3p rno-miR-21-5p rno-miR-210-3p rno-miR-211-3p rno-miR-211-5p rno-miR-212-3p rno-miR-214-3p rno-miR-218a-5p rno-miR-219a-5p rno-miR-22-3p rno-miR-22-5p rno-miR-221-3p rno-miR-222-3p rno-miR-223-3p rno-miR-224-5p rno-miR-23a-3p rno-miR-23b-3p rno-miR-24-2-5p rno-miR-24-3p rno-miR-25-3p rno-miR-26a-5p rno-miR-26b-3p rno-miR-26b-5p rno-miR-27a-3p rno-miR-27b-3p
rno-miR-28-5p rno-miR-290 rno-miR-296-5p rno-miR-298-5p rno-miR-2985 rno-miR-29a-3p rno-miR-29a-5p rno-miR-29b-3p rno-miR-29c-3p rno-miR-29c-5p rno-miR-300-5p rno-miR-301a-3p rno-miR-301b-3p rno-miR-3085 rno-miR-30a-3p rno-miR-30a-5p rno-miR-30b-3p rno-miR-30b-5p rno-miR-30c-1-3p rno-miR-30c-2-3p rno-miR-30c-5p rno-miR-30d-5p rno-miR-30e-3p rno-miR-30e-5p rno-miR-32-5p
rno-miR-320-3p rno-miR-322-3p rno-miR-322-5p rno-miR-324-3p rno-miR-324-5p rno-miR-326-3p rno-miR-327 rno-miR-328a-3p rno-miR-328a-5p rno-miR-33-5p rno-miR-331-3p rno-miR-331-5p rno-miR-335 rno-miR-337-3p rno-miR-338-3p rno-miR-340-3p rno-miR-340-5p rno-miR-342-3p rno-miR-342-5p rno-miR-345-3p rno-miR-345-5p rno-miR-347 rno-miR-34a-5p rno-miR-34b-5p rno-miR-34c-5p
rno-miR-350 rno-miR-352 rno-miR-3544 rno-miR-3547 rno-miR-3549 rno-miR-3558-3p rno-miR-3559-5p rno-miR-3562 rno-miR-3564 rno-miR-3573-3p rno-miR-3580-3p rno-miR-3584-5p rno-miR-3588 rno-miR-3593-3p rno-miR-3593-5p rno-miR-361-3p rno-miR-361-5p rno-miR-362-3p rno-miR-362-5p rno-miR-363-3p rno-miR-365-3p rno-miR-369-3p rno-miR-369-5p rno-miR-370-3p rno-miR-376b-5p
rno-miR-378a-3p rno-miR-378a-5p rno-miR-381-5p rno-miR-409a-3p rno-miR-421-3p rno-miR-423-5p rno-miR-425-5p rno-miR-433-5p rno-miR-449a-5p rno-miR-450a-5p rno-miR-451-5p rno-miR-455-3p rno-miR-466b-2-3p rno-miR-466b-3p rno-miR-466b-5p rno-miR-471-5p rno-miR-483-3p rno-miR-483-5p rno-miR-484 rno-miR-494-3p rno-miR-497-5p rno-miR-499-5p rno-miR-500-3p rno-miR-503-5p rno-miR-505-3p
rno-miR-505-5p rno-miR-511-3p rno-miR-532-3p rno-miR-532-5p rno-miR-539-5p rno-miR-542-3p rno-miR-542-5p rno-miR-551b-3p rno-miR-582-3p rno-miR-582-5p rno-miR-598-3p rno-miR-652-3p rno-miR-652-5p rno-miR-664-3p rno-miR-667-3p rno-miR-672-5p rno-miR-702-3p rno-miR-760-3p rno-miR-770-3p rno-miR-7a-5p rno-miR-7b rno-miR-872-5p rno-miR-874-3p rno-miR-877 rno-miR-92a-3p
rno-miR-92b-3p rno-miR-93-5p rno-miR-98-5p rno-miR-99a-3p rno-miR-99a-5p rno-miR-99b-5p rno-miR-9a-5p

microRNA set: Bone marrow
